Organism: Sus scrofa
Source: Gene Ontology annotations
Aspect: biological process
Evidence codes: IEA electronic annotation

Genes annotated directly (1):
- HAVCR2 (hepatitis A virus cellular receptor 2): involved in, IEA

Further genes annotated to more specific terms (9):
- AHR (aryl hydrocarbon receptor)
- CD274 (CD274 molecule)
- IL4I1 (interleukin 4 induced 1)
- LAG3 (lymphocyte activating 3)
- MAPK3 (mitogen-activated protein kinase 3)
- PDCD1 (programmed cell death 1)
- TGFB1 (transforming growth factor beta 1)
- UFL1 (UFM1 specific ligase 1)
- USP5 (ubiquitin specific peptidase 5)

GO term: negative regulation of immune response to tumor cell
Any process that stops, prevents, or reduces the frequency, rate, or extent of an immune response to tumor cell.
Identifier: GO:0002838
Synonyms: down regulation of immune response to tumor cell; down-regulation of immune response to tumor cell; downregulation of immune response to tumor cell; negative regulation of immune response to tumour cell
Parent terms: is a negative regulation of response to tumor cell; is a regulation of immune response to tumor cell; is a negative regulation of immune response
Regulates: negatively regulates immune response to tumor cell
Child terms with annotated genes: negative regulation of T cell mediated immune response to tumor cell (8); negative regulation of natural killer cell mediated immune response to tumor cell (2)
